Phenotype: abolished protein localization to heterochromatin island
Species: Schizosaccharomyces pombe
Database: PomBase single-locus phenotype annotations
Description: A cell phenotype observed in the vegetative growth phase of the life cycle in which the localization of a protein to chromatin at one or more heterochromatin islands is abolished.
Identifier: FYPO:0007214
Synonyms: abolished protein localisation to chromatin at heterochromatin island during vegetative growth; protein localization to chromatin at heterochromatin island abolished
Parent terms: is a abnormal protein localization to heterochromatin island

Genes whose perturbation gives this phenotype (1):
- mmi1 (YTH family RNA-binding protein Mmi1): mmi1delta (deletion, Chromatin immunoprecipitation experiment) PMID:31269446
